# MP:0000711 thymus cortex hypoplasia

Organism: Mus musculus
Source: Enrichr library MGI Mammalian Phenotype 2017
Set type: genes associated with a phenotype

Genes (16):
Il2rg, Abl1, Rrm2b, Abcc10, Jak3, Arid5b, Sgpl1, Ikzf1, Csf1, Asl, Abcc4, Rps27l, Lama2, Cux1, Tcf7, Bmi1
